BARHL2 (Homo sapiens): relations recorded in curated interaction databases

BARHL2 interacts with MBD2 (IntAct) [PMID 27593931]; PLEKHF2 (IntAct/BioGRID) [PMID 32296183]; REL (IntAct/BioGRID) [PMID 25416956].